# positive regulation of synaptic transmission (GO:0050806)

Organism: Drosophila melanogaster
Source: FlyEnrichr library GO Biological Process 2018
Set type: genes annotated to a Gene Ontology biological process

Genes (18):
chico, Dysb, stas, Prosap, VGlut, Smn, spas, stg1, beta-Spec, SH3PX1, Synj, Fife, FMRFa, alpha-Spec, Cals, GluRIIA, cv-c, Rim
